# PMC11201820__F2

Organism: Homo sapiens
Source: Harmonizome dataset PFOCR Pathway Figure Associations 2024
Set type: pathway
Association: protein-pathway associations extracted from figures in published literature
Measurement: association by literature curation

Interaction between activated ECs and pericytes/vascular smooth-muscle cells (vSMCs) and their targeted inhibitors in red (Pathway Figure Optical Character Recognition, )

Genes (7):
- EGFR (epidermal growth factor receptor)
- PDGFB (platelet derived growth factor subunit B)
- EGF (epidermal growth factor)
- PTEN (phosphatase and tensin homolog)
- VEGFA (vascular endothelial growth factor A)
- ENG (endoglin)
- MTOR (mechanistic target of rapamycin kinase)

Study: PMC11201820
Link: https://pfocr.wikipathways.org/figures/PMC11201820__F2.html
